# EXTRINSIC COMPONENT OF PLASMA MEMBRANE

Organism: Homo sapiens
Source: Enrichr library COMPARTMENTS Curated 2025
Set type: proteins located in a subcellular compartment
Resource: https://compartments.jensenlab.org/Search

Genes (84):
- CTNNB1 (catenin beta 1)
- CDH9 (cadherin 9)
- CDH5 (cadherin 5)
- GNG14 (G protein subunit gamma 14)
- GNGT2 (G protein subunit gamma transducin 2)
- GNGT1 (G protein subunit gamma transducin 1)
- JAK1 (Janus kinase 1)
- GNG4 (G protein subunit gamma 4)
- GNG8 (G protein subunit gamma 8)
- PROC (protein C, inactivator of coagulation factors Va and VIIIa)
- GNA15 (G protein subunit alpha 15)
- CUBN (cubilin)
- CDH13 (cadherin 13)
- CDH15 (cadherin 15)
- GNAT2 (G protein subunit alpha transducin 2)
- TRAF6 (TNF receptor associated factor 6)
- GNB1 (G protein subunit beta 1)
- GNAI2 (G protein subunit alpha i2)
- CTNND1 (catenin delta 1)
- TGM3 (transglutaminase 3)
- PICALM (phosphatidylinositol binding clathrin assembly protein)
- CDH11 (cadherin 11)
- MYD88 (MYD88 innate immune signal transduction adaptor)
- CRIPTO (cripto, EGF-CFC family member)
- TYK2 (tyrosine kinase 2)
- CDH26 (cadherin 26)
- GNB3 (G protein subunit beta 3)
- GNG11 (G protein subunit gamma 11)
- GNB2 (G protein subunit beta 2)
- PLEKHA4 (pleckstrin homology domain containing A4)
- TOLLIP (toll interacting protein)
- SLC25A23 (solute carrier family 25 member 23)
- CDH12 (cadherin 12)
- GNAI1 (G protein subunit alpha i1)
- GNG10 (G protein subunit gamma 10)
- GNAQ (G protein subunit alpha q)
- GNA11 (G protein subunit alpha 11)
- GNA12 (G protein subunit alpha 12)
- CDH4 (cadherin 4)
- CDH17 (cadherin 17)
- CDH20 (cadherin 20)
- GNAO1 (G protein subunit alpha o1)
- PCSK9 (proprotein convertase subtilisin/kexin type 9)
- IRAK4 (interleukin 1 receptor associated kinase 4)
- CDH10 (cadherin 10)
- GNA14 (G protein subunit alpha 14)
- CTNNA1 (catenin alpha 1)
- FZR1 (fizzy and cell division cycle 20 related 1)
- GNAT3 (G protein subunit alpha transducin 3)
- CDH22 (cadherin 22)
- SNAP91 (synaptosome associated protein 91)
- JAK3 (Janus kinase 3)
- CDH2 (cadherin 2)
- GNB5 (G protein subunit beta 5)
- CDH24 (cadherin 24)
- PPP3CA (protein phosphatase 3 catalytic subunit alpha)
- MCF2L (MCF.2 cell line derived transforming sequence like)
- GNAS (GNAS complex locus)
- NOD2 (nucleotide binding oligomerization domain containing 2)
- GNG13 (G protein subunit gamma 13)
- TIRAP (TIR domain containing adaptor protein)
- GNG5 (G protein subunit gamma 5)
- CDH23 (cadherin related 23)
- GNAI3 (G protein subunit alpha i3)
- CDH8 (cadherin 8)
- CDH18 (cadherin 18)
- CTNNA2 (catenin alpha 2)
- GNB4 (G protein subunit beta 4)
- CARMIL2 (capping protein regulator and myosin 1 linker 2)
- JUP (junction plakoglobin)
- GNG12 (G protein subunit gamma 12)
- GNA13 (G protein subunit alpha 13)
- GNAZ (G protein subunit alpha z)
- TRAF3IP2 (TRAF3 interacting protein 2)
- GNAL (G protein subunit alpha L)
- CDHR3 (cadherin related family member 3)
- GNG7 (G protein subunit gamma 7)
- GNG2 (G protein subunit gamma 2)
- CDH19 (cadherin 19)
- GNAT1 (G protein subunit alpha transducin 1)
- CDH6 (cadherin 6)
- GNG3 (G protein subunit gamma 3)
- JAK2 (Janus kinase 2)
- DCHS1 (dachsous cadherin-related 1)
